Gene set: Decreased Fetal Weight MP:0009431
Species: Mus musculus
Database: Enrichr library MGI Mammalian Phenotype Level 4 2024
Set type: genes associated with a phenotype
Resource: http://www.informatics.jax.org/

Genes (72):
- Abca12 (ATP-binding cassette, sub-family A member 12)
- Adam17 (a disintegrin and metallopeptidase domain 17)
- Ank1 (ankyrin 1, erythroid)
- Asap1 (ArfGAP with SH3 domain, ankyrin repeat and PH domain1)
- Atmin (ATM interactor)
- Brca2 (breast cancer 2, early onset)
- C3 (complement component 3)
- Cbfa2t2 (CBFA2/RUNX1 translocation partner 2)
- Cited1 (Cbp/p300-interacting transactivator with Glu/Asp-rich carboxy-terminal domain 1)
- Cpap (centrosome assembly and centriole elongation protein)
- Csnk1d (casein kinase 1, delta)
- Dgat2 (diacylglycerol O-acyltransferase 2)
- Dph1 (diphthamide biosynthesis 1)
- E2f3 (E2F transcription factor 3)
- Ehmt1 (euchromatic histone methyltransferase 1)
- Elovl1 (ELOVL fatty acid elongase 1)
- Elovl4 (ELOVL fatty acid elongase 4)
- Emb (embigin)
- ERVFRD-1
- Fgf9 (fibroblast growth factor 9)
- Fos (Fos proto-oncogene, AP-1 transcription factor subunit)
- Foxj1 (forkhead box J1)
- Fst (follistatin)
- Gcn1 (GCN1 activator of EIF2AK4)
- Ghr (growth hormone receptor)
- Gjb5 (gap junction protein, beta 5)
- Glg1 (golgi apparatus protein 1)
- Gpc6 (glypican 6)
- Hells (helicase, lymphoid specific)
- Igf2 (insulin-like growth factor 2)
- Igf2bp1 (insulin-like growth factor 2 mRNA binding protein 1)
- Igf2r (insulin-like growth factor 2 receptor)
- Inf2 (inverted formin, FH2 and WH2 domain containing)
- Irs1 (insulin receptor substrate 1)
- Kdm6b (KDM1 lysine (K)-specific demethylase 6B)
- Lgr4 (leucine-rich repeat-containing G protein-coupled receptor 4)
- Lin28a (lin-28 homolog A)
- Llgl2 (LLGL2 scribble cell polarity complex component)
- Mapk6 (mitogen-activated protein kinase 6)
- Meg3 (maternally expressed 3)
- Mest (mesoderm specific transcript)
- Hgf (hepatocyte growth factor)
- MIR92A1
- Mymx (myomixer, myoblast fusion factor)
- Nabp2 (nucleic acid binding protein 2)
- Nedd4 (neural precursor cell expressed, developmentally down-regulated 4)
- Nipbl (NIPBL cohesin loading factor)
- Nkx2-1 (NK2 homeobox 1)
- Nmnat2 (nicotinamide nucleotide adenylyltransferase 2)
- Nosip (nitric oxide synthase interacting protein)
- Oga (O-GlcNAcase)
- Phlda2 (pleckstrin homology like domain, family A, member 2)
- Plagl1 (pleiomorphic adenoma gene-like 1)
- Plk2 (polo like kinase 2)
- Pole4 (polymerase (DNA-directed), epsilon 4 (p12 subunit))
- Pon3 (paraoxonase 3)
- Pptc7 (PTC7 protein phosphatase homolog)
- Ptp4a2 (protein tyrosine phosphatase 4a2)
- Raf1 (Raf1 proto-oncogene, serine/threonine kinase)
- Rgcc (regulator of cell cycle)
- Sin3b (transcriptional regulator, SIN3B (yeast))
- Slc17a6 (solute carrier family 17 (sodium-dependent inorganic phosphate cotransporter), member 6)
- Slc43a2 (solute carrier family 43, member 2)
- Slc52a3 (solute carrier protein family 52, member 3)
- Ssr3 (signal sequence receptor, gamma)
- Stac3 (SH3 and cysteine rich domain 3)
- Tex19.1 (testis expressed gene 19.1)
- Tnip1 (TNFAIP3 interacting protein 1)
- Trip11 (thyroid hormone receptor interactor 11)
- Trpm6 (transient receptor potential cation channel, subfamily M, member 6)
- Wbp11 (WW domain binding protein 11)
- Wdfy3 (WD repeat and FYVE domain containing 3)
